microRNA set: positive regulation of T cell mediated cytotoxicity directed against tumor cell target (GO:0002854)
Species: Mus musculus
Database: miEAA, GO Annotations indirect mature

microRNAs (1):
mmu-miR-155-5p
